Organism: Mus musculus
Source: miEAA, GO Annotations indirect mature

microRNAs (75):
- mmu-let-7b-5p
- mmu-miR-1188-5p
- mmu-miR-1192
- mmu-miR-1194
- mmu-miR-1195
- mmu-miR-1224-5p
- mmu-miR-124-3p
- mmu-miR-129-5p
- mmu-miR-132-3p
- mmu-miR-136-5p
- mmu-miR-149-5p
- mmu-miR-150-5p
- mmu-miR-15a-5p
- mmu-miR-17-5p
- mmu-miR-181a-5p
- mmu-miR-185-5p
- mmu-miR-188-5p
- mmu-miR-1892
- mmu-miR-1897-5p
- mmu-miR-1906
- mmu-miR-190a-5p
- mmu-miR-1952
- mmu-miR-1964-5p
- mmu-miR-19b-3p
- mmu-miR-2136
- mmu-miR-22-3p
- mmu-miR-223-3p
- mmu-miR-24-3p
- mmu-miR-26a-5p
- mmu-miR-28b
- mmu-miR-28c
- mmu-miR-297a-5p
- mmu-miR-3057-5p
- mmu-miR-3065-5p
- mmu-miR-3082-5p
- mmu-miR-3087-3p
- mmu-miR-3089-5p
- mmu-miR-3092-3p
- mmu-miR-30e-5p
- mmu-miR-3106-5p
- mmu-miR-323-5p
- mmu-miR-324-3p
- mmu-miR-329-3p
- mmu-miR-340-5p
- mmu-miR-342-3p
- mmu-miR-344d-3p
- mmu-miR-344e-3p
- mmu-miR-3471
- mmu-miR-3473a
- mmu-miR-34b-3p
- mmu-miR-362-3p
- mmu-miR-362-5p
- mmu-miR-370-3p
- mmu-miR-377-3p
- mmu-miR-410-3p
- mmu-miR-425-5p
- mmu-miR-466l-3p
- mmu-miR-494-3p
- mmu-miR-495-3p
- mmu-miR-503-5p
- mmu-miR-5110
- mmu-miR-5114
- mmu-miR-5127
- mmu-miR-5130
- mmu-miR-532-3p
- mmu-miR-541-5p
- mmu-miR-546
- mmu-miR-666-3p
- mmu-miR-667-3p
- mmu-miR-669f-3p
- mmu-miR-694
- mmu-miR-7b-5p
- mmu-miR-882
- mmu-miR-9-5p
- mmu-miR-99b-5p

microRNA set: positive regulation of dendritic spine development (GO:0060999)
